Phenotype: embryonic/larval posterior midgut
Species: Drosophila melanogaster
Database: FlyBase phenotype annotations (phenotypic class, or the anatomical structure affected)
Description: Posterior-most portion of the embryonic/larval midgut. The posterior half of this region is highly alkaline (> pH10; Shanbhag and Tripathi, 2009).
Identifier: FBbt:00001885
Synonyms: posterior embryonic/larval midgut; posterior larval midgut
Parent terms: is a posterior endoderm derivative; is a gut section; part of embryonic/larval midgut

Genes whose perturbation gives this phenotype (3):
- fog (folded gastrulation): fog<S4> PMID:21350008; fog<S4> PMID:24222713; fog<4> (embryonic stage) PMID:9609826
- Myo31DF (Myosin 31DF): Myo31DF<L152> PMID:25659376
- sisA (sisterless A): sisA<5> (embryonic stage) PMID:10790394
